Gene list: ARHGEF26
Species: Homo sapiens
Database: Harmonizome dataset Pathway Commons Protein-Protein Interactions
Description: Rho guanine nucleotide exchange factor (GEF) 26. This gene encodes a member of the Rho-guanine nucleotide exchange factor (Rho-GEF) family. These proteins regulate Rho GTPases by catalyzing the exchange of GDP for GTP. The encoded protein specifically activates RhoG and plays a role in the promotion of macropinocytosis. Underexpression of the encoded protein may be a predictive marker of chemoresistant disease. Alternatively spliced transcript variants encoding multiple isoforms have been observed for this gene. [provided by RefSeq, Oct 2011] (NCBI Entrez Gene Database, 26084)
Link: http://www.ncbi.nlm.nih.gov/gene/26084
Set type: interacting protein
Association: protein-protein associations from low-throughput or high-throughput protein-protein interaction data
Measurement: association by data aggregation

Genes (465):
GALC, ANXA9, PDS5B, PLEKHF2, CIB1, DGKQ, ANKFY1, ARFGEF1, NAPG, HAUS3, SEC22B, NKIRAS2, GM2A, STX18, VPS39, ECSIT, TLN1, STK38, TBC1D10B, COG3, PRKAG1, CDIPT, TRAPPC5, VPS33A, CDK5,
YIF1A, REPS1, CLCN7, RABL2A, STAT1, SNX13, DNM1L, HAUS1, SACM1L, STAT5B, PGAM5, TBC1D15, LANCL1, STX5, TBC1D17, RAP1A, RRAS2, TGFBRAP1, STX7, EPB41L2, PSAP, ABR, KHDRBS1, VRK1, USE1,
PRKDC, STARD7, MON2, BLOC1S1, HOOK2, ARL2, BIN1, PPP2R2A, STK39, SLC30A9, RAB21, SEC31A, VAPA, EGFR, MVB12A, RPS6KA5, OSBPL3, PPP1CA, PIK3R1, LSG1, STOML2, SEC61B, MAP2K4, ARL5A, PPT1,
PIK3R4, BAIAP2, GAPVD1, ATP6V1A, RAB1B, STX4, GADD45GIP1, SH3GLB2, SEPTIN8, ARHGAP1, PTPN6, PRKAR2A, STAT5A, ARFRP1, TAP2, ABI1, VPS11, PTPN1, DYNC1LI2, CISD2, RHOG, CSNK1D, COPB1, TAP1, HIP1R,
CASK, SEPTIN2, STAT3, XPO4, GNA11, PMF1, JAK1, RHOT2, GBF1, ARHGAP18, KIF11, MAPK3, CTSA, SCARB2, SEL1L, KLC2, SH2D3A, SKP1, EXOC2, MAPK14, SELENBP1, TTI1, SDF4, BLOC1S4, GDI2,
EXPH5, LYN, SEPTIN7, EHD1, TTC19, VPS29, RAB5B, FERMT1, RAB2A, NIBAN2, RHOA, COPE, IRF9, EXOC1, ACAP2, ZWILCH, TRAPPC4, ANAPC7, EPHB2, GOSR2, TSC1, RAB8A, ATR, OSBP, STX12,
PDZD8, VAMP3, SNTB2, RPS6KA1, RPS6KA3, CDC23, BCAP31, COG4, BLOC1S2, AP3S1, VPS28, RAB20, OXSR1, RRAS, CALM1, ERGIC1, PLIN3, RAB35, CLASP2, AP3B1, ITPK1, AP1S1, CDC42BPG, RAB13, NEK9,
SHD, ARFGEF2, TRIM28, LAMTOR3, SMAD4, AGK, SCFD2, PRKAB1, GOLPH3L, RHOT1, RALB, TXLNA, PITPNM1, EXOC3, KLC4, BNIP1, AP3D1, GBA1, PSEN1, ATP6V1B2, ARL15, VPS52, MAPKAPK2, KLC1, PTK2B,
ILK, HGS, SEC61G, DUSP3, TBC1D1, SMC4, YKT6, MYO6, MCM2, MAP1S, PLA2G4A, SCAMP1, RAB9A, SEPTIN10, SEPTIN11, AP2B1, PDS5A, RAB18, NAGLU, XPO7, USP9X, RAB7A, RANGAP1, EXOC6, ZW10,
SCAMP4, SNF8, FLII, TAGLN2, STAT6, ELMO3, HAX1, SNAPIN, MAP2K2, VPS35, LIN7C, DYNLRB1, ERLIN2, SEPTIN9, PLEK2, FGD3, NCAPG, RSU1, SNX6, HIP1, AP2A2, PCTP, EXOC7, SEC61A1, MOSPD2,
TBC1D9B, RAP1GDS1, CHEK1, GOPC, EXOC8, MAP2K3, VASP, XPOT, GSK3B, SMC3, ARF6, IST1, ANXA6, ARAF, CPLX1, SCAMP3, PICK1, DCTN2, SNX4, RAB43, RHEB, RHOF, RAB3GAP2, CDK11A, STX17,
ATP6V0C, ARHGAP17, MVP, LRBA, SNX15, NEDD1, SNX5, SCYL1, CDC42SE2, CHMP6, MYOF, NAPA, PRKAA1, CLPB, VPS26A, NF2, RANBP1, NUDC, VPS37B, DYNLL1, WASH2P, WDFY1, ARHGAP8, WASHC5, PLEKHA1,
DOP1B, RAP2B, RBX1, RIN1, STAM, TSG101, LAMP2, RAB25, DTNBP1, SNX1, TMED1, RMND1, VPS45, SPC25, SH3GLB1, SNX9, PDCD4, LEMD3, GOLGA7, GRTP1, COG5, HTT, TAOK1, GOSR1, SNAP23,
ERBB3, CHP1, FGD4, WASHC4, GOLT1B, MAPK8, ATG3, SMC1A, VPS51, ERBIN, SNX7, FIG4, CUX1, PHLDA2, CLTA, ARHGEF1, ATP6V1E1, ADRM1, WLS, SNX2, DYNC1LI1, ACSF2, TELO2, VPS18, TRAPPC3,
RAB5A, NEU1, PHLDA3, CDC42, CDC42BPB, TNK1, COPB2, SYK, ATP6V1D, SH3BP1, AP2A1, PITPNA, UNC93B1, RAB1A, EPB41L5, PTK2, MAD2L1, TJP2, CAB39, AP2M1, HOOK1, NEK6, CSNK2A2, ARHGEF2, SMAD2,
TNFAIP8, STX3, PTP4A1, VAPB, NSF, ATP6V1H, OSBPL11, ARAP3, RB1, VAC14, ARL6IP1, ATP6V1C2, DOCK1, USO1, KNTC1, NCSTN, TAOK3, RIC8A, SNX3, SNX17, GOLPH3, DOCK5, GOLIM4, MOB1B, LAMP1,
RAC1, WDFY3, CKAP5, OSBPL8, GTPBP1, PPP2R1B, PTPN9, RALA, URGCP, KIF5B, SNX12, ROCK1, MAPK13, COPZ1, VPS16, CLN5, ZFPL1, CALR, NF1, DIAPH1, VPS33B, NRAS, TM9SF1, SNX27, EXOC5,
AP3M1, VPS36, SIGMAR1, RUFY1, STEAP3, SGK3, VPS25, ARHGEF10L, RINT1, ARCN1, APPL2, STXBP2, RPS6KA4, TUBGCP2, SFT2D2, HLA-B, EXOC4, SNX8, SH3GL2, SCAMP2, STXBP3, DYNC1I2, FNBP1L, PACSIN2, ERGIC2,
CDK1, SYNJ2BP, SNX14, GNAQ, MTOR, TBC1D4, NAAA, ARL8B, MAPK1, SNAP29, PPM1B, GPRC5A, PCYOX1, VTA1, EHD4
